apical plasma membrane
Schizosaccharomyces pombe, Gene Ontology annotations

The region of the plasma membrane located at the apical end of the cell.

Identifier: GO:0016324
Parent terms: is a plasma membrane region; part of apical part of cell
Aspect: cellular component
Evidence codes: IBA biological aspect of ancestor

Genes annotated directly (1):
- vhc1 (vacuolar membrane cation-chloride cotransporter Vhc1): is active in, IBA
